# SKS1

Organism: Saccharomyces cerevisiae
Source: YeastEnrichr library PPI Hubs BioGRID 2018
Set type: interaction partners of the named gene

Genes (65):
OYE3, MGA1, AVT3, PUF2, HDA2, RCM1, SKA1, INP54, TYE7, ERG10, RPN5, OSH2, SPC72, VHR2, CMR3, DHH1, BOP3, NTH1, RSC30, PMT2, PAU22, CCR4, KAR2, ADK1, YML096W,
ELP2, VHS2, HSP10, MTD1, EMI2, PMT6, HEK2, ISW1, SPS100, YPL088W, NFS1, JJJ1, SAS10, AQR1, FRT2, SPE1, UBA1, STB2, GZF3, PLP1, LAF1, MTW1, UTR1, CDC15, IGD1,
ACC1, SOL2, RBP95, COQ8, GUS1, STE50, MYO1, TAF1, VPS53, VMA5, SEF1, PFK26, STE3, MDJ1, TRP3
